Pathway: asthma pathway
Species: Rattus norvegicus
Database: Rat Genome Database Pathway Ontology annotations
Description: Asthma, a complex condition with many phenotypic manifestations, is primarily characterized by inflammation of the airways. Environmental and genetic factors contribute to it through complex and incompletely understood interactions.
Identifier: PW:0001022
Synonyms: asthma disease pathway
Parent terms: is a immune system disease pathway; is a respiratory system disease pathway
Evidence codes: IEA electronic annotation

Genes annotated directly: IEA from KEGG (23):
- Cd40 (CD40 molecule)
- Cd40lg (CD40 ligand)
- Epx (eosinophil peroxidase)
- Fcer1a (Fc epsilon receptor Ia)
- Fcer1g (Fc epsilon receptor Ig)
- Il10 (interleukin 10)
- Il13 (interleukin 13)
- Il3 (interleukin 3)
- Il4 (interleukin 4)
- Il5 (interleukin 5)
- Il9 (interleukin 9)
- Ms4a2 (membrane spanning 4-domains A2)
- Prg2 (proteoglycan 2, pro eosinophil major basic protein)
- RT1-Ba (RT1 class II, locus Ba)
- RT1-Bb (RT1 class II, locus Bb)
- RT1-Da (RT1 class II, locus Da)
- RT1-Db1 (RT1 class II, locus Db1)
- RT1-DMa (RT1 class II, locus DMa)
- RT1-DMb (RT1 class II, locus DMb)
- RT1-DOa (RT1 class II, locus DOa)
- RT1-DOb (RT1 class II, locus DOb)
- RT1-Ha (RT1 class II, locus Ha)
- Tnf (tumor necrosis factor)
